Relations of Homo sapiens MSC in curated interaction databases, through Pathway Commons

MSC interacts with ACTR3B (BioGRID) [PMID 33961781]; CCL1 (IntAct) [PMID 33179750]; CRIP2 (BioGRID) [PMID 33961781]; EWSR1 (IntAct/BioGRID/HPRD) [PMID 16189514]; GORASP2 (IntAct/BioGRID) [PMID 32296183]; ID2 (BioGRID/HPRD) [PMID 11560778]; IL3 (IntAct) [PMID 33179750]; IL31 (IntAct) [PMID 33179750]; LNX1 (IntAct/BioGRID) [PMID 32296183]; PBX2 (IntAct/BioGRID) [PMID 32296183]; PF4V1 (IntAct) [PMID 33179750]; TAF1 (BIND) [PMID 12808131]; TCF12 (IntAct/BioGRID/HPRD) [PMID 9584154, 32296183, 33961781]; TCF3 (BioGRID/HPRD) [PMID 9584154, 33961781]; TCF4 (IntAct/BioGRID/HPRD) [PMID 9584154, 32296183]; TFCP2 (BioGRID) [PMID 29091762]; UBA3 (BioGRID) [PMID 33961781]; XCL1 (IntAct) [PMID 33179750]; YAP1 (BioGRID) [PMID 29091762].